developmental and epileptic encephalopathy 107
Homo sapiens, Alliance of Genome Resources disease annotations

A developmental and epileptic encephalopathy characterized by onset of seizures in the first months of life, severe global developmental delay, profound intellectual disability, progressive microcephaly, and hypotonia that has material basis in homozygous mutation in the NAPB gene on chromosome 20p11.

Identifier: DOID:0070393
Synonyms: DEE107; early infantile epileptic encephalopathy 107; NAPB-RELATED CONDITION
Parent terms: is a autosomal recessive disease; is a developmental and epileptic encephalopathy
Evidence codes: IAGP association of genotype and phenotype

Associated genes (1):
- NAPB (NSF attachment protein beta): implicated, IAGP
